GO term: UDP-xylosyltransferase activity
Species: Xenopus tropicalis
Database: Gene Ontology annotations
Description: Catalysis of the transfer of a xylosyl group from UDP-xylose to an acceptor molecule.
Identifier: GO:0035252
Parent terms: is a UDP-glycosyltransferase activity; is a xylosyltransferase activity
Child terms with annotated genes: protein xylosyltransferase activity (4); ribitol beta-1,4-xylosyltransferase activity (1); xylosyl alpha-1,3-xylosyltransferase activity (1); UDP-D-xylose:beta-D-glucoside alpha-1,3-D-xylosyltransferase activity (2)
Aspect: molecular function
Evidence codes: IBA biological aspect of ancestor; IEA electronic annotation

Genes annotated directly (4):
- poglut1 (protein O-glucosyltransferase 1): enables, IBA
- xxylt1 (xyloside xylosyltransferase 1): enables, IEA
- gxylt2 (glucoside xylosyltransferase 2): enables, IEA; IBA
- gxylt1 (glucoside xylosyltransferase 1): enables, IEA; IBA

Further genes annotated to more specific terms (4):
- rxylt1 (ribitol xylosyltransferase 1)
- poglut3 (protein O-glucosyltransferase 3)
- xylt1 (xylosyltransferase I)
- xylt2 (xylosyltransferase II)
